Organism: Homo sapiens
Source: ChEA3 tissue library, liver
Content: genes co-expressed with the factor in samples of this tissue

Co-expressed genes (300):
RP11-393I23.3, TACR3, SOHLH1, HMGN1P17, OR7E5P, GRPEL2P1, RP11-492M19.3, RP1-72E17.2, AC018865.11, THBS4, SLC17A8, CADPS, NRXN3, MAMSTR, RP11-466H18.1, PHF2P2, PAF1, RPS17, RP11-76N22.1, OR2AF1P, IGLVIV-59, RP3-433G13.1, SOBP, FAM133CP, MRPS18BP1,
RSL24D1P9, RP1-90J4.2, SOCS2P2, GUCY2GP, RP11-641D5.1, POLR2KP1, SERPINA1, FAR2P2, SLC22A9, CDC42EP1, SGO2, MAPK8IP2, FBXO17, USP24P1, FBXO36P1, CEACAM22P, PRELID3BP10, VN1R96P, LRRC30, EIF5B, VN1R25P, ZNF875, RP1-43O17.2, KB-1572G7.4, ZNF829,
AC083760.1, NSA2, RP4-789D17.4, DNAJC2, NBPF22P, RP11-244H18.4, UPF2, PLA2G7, RP11-496D1.2, FBL, SNRPD3, ZIC2, HMGB3P18, RPL31P13, ST13, AC004004.2, PEG10, CFAP53, CWF19L2, METAP2, ESF1, RPL37, RP11-810K23.7, SERPIND1, RP11-844P9.2,
SYS1, TRAJ55, RP11-175I6.1, RCC2P1, ERF, FCF1P10, CCNP, SAMD4B, FAM133B, RFC1, RPS7P2, LSM14A, OR7E122P, TRIM24, TRPC7, RP3-461F17.2, STAU1, STMN3, RP11-133N21.7, TAF3, LSM14B, PTGDR2, SNAP29, ZSCAN2, PPIG,
ZBTB46, ZFP14, CD163L1, ZNF146, CTA-415G2.2, UBE2V1, ONECUT2, ACTL6B, CTD-2336O2.2, DYRK1B, RP5-1049N15.2, LPCAT3, RASSF3, SLC2A4RG, RPS16, ZCCHC9, CTB-88F18.2, RP11-136I13.1, SGCE, AF001550.9, GID8, UPF3B, GRPEL2P3, SYN3, RP11-399E6.2,
CYP4F22, KCTD17, RP11-11L12.2, IQCF5, ANAPC7, DDX27, SULT1C2P2, PTHLH, PCLO, BPIFA2, IGF2BP2, LLNLR-276E7.1, GABRA2, ANKRD26, CTD-2542C24.3, OR11H7, AGTR2, USF2, ASCC2, HMGXB4, RP11-572H4.1, CTD-2258A20.3, CLNS1A, NIPSNAP1, RP11-613G13.1,
NCOR1, RP11-361A21.3, ARID4A, GPATCH1, GSK3A, RPL11, NFKBIB, RP11-134F2.8, UNC13A, KCNC1, RP11-56O18.1, C22orf42, GABRB3, ANKHD1, BAIAP2L2, CBLL1, CNOT2, RND2, EIF5AP3, RP11-506B6.5, CSPP1, PNN, VN1R35P, RPSAP51, ZNF605,
MPHOSPH8, GTF2IP3, DYM, RPL7P18, KCTD6, RPS26P15, CCDC59, RP11-129O7.2, HIGD1AP6, THOC2, TPMTP3, BRI3, OR4K1, LRGUK, NDUFA5P6, HLA-DRB5, SUPT5H, AP000641.1, LL22NC03-30E12.13, CDH12, NDUFAF6, AC097721.1, TAOK3, PSMA4, ATXN2,
TSHZ2, CCT4P2, FOXP4, RPL28, AC098817.5, RP1-203C2.4, SULT1C2, FBXO27, RP11-408A13.2, BRD4, RPL26P3, PPP2R2B, EIF2S2, RP11-10O17.1, SMARCB1, VN1R37P, PAG1, WBP11, SMC6, OR13A1, EIF3L, RP11-409K15.1, EIF3D, MEN1, SEC11A,
ATP1B2, ZMAT5, SYT15, ANKHD1-EIF4EBP3, ZKSCAN3, PABPC1, OFCC1, C3orf62, GATC, TOM1, ZNF568, MESTP4, GNG4, AFTPH, HNRNPUL1, PPP1R11, RP11-348H3.5, RPL5, NSRP1P1, MED9, MRPS33P2, OPTN, MOGAT3, MTMR7, CACHD1,
C22orf46P, TRIM60P18, RRP7A, RP11-579O24.1, OSBPL9, RPL31P61, EGFEM1P, MDK, SLITRK2, RRBP1, DDX46, RBM25, RPS25, NF1P10, CEBPG, PSMF1, RNASE1, GOLGA4, ZNF585B, CHD7, TFAP2B, AHCY, SIRAL2, TXN2, DEFA9P,
CTA-313A17.5, RP11-384L8.2, CAMK2N1, PIK3R2, TOP1, GFY, TBC1D22A, ICA1, RP11-179H18.5, RP11-56H7.2, MTND2P4, PAK4, CARD10, PPIL2, CCDC97, CHORDC2P, DMAC2, RP11-748L13.2, MTCO1P47, ZNF84, RPS4X, MTG2, PAQR9, GUCD1, CWC27

Transcription factor: ANHX (anomalous homeobox)
